Gene set: Abnormal Bone Structure MP:0003795
Species: Mus musculus
Database: Enrichr library MGI Mammalian Phenotype Level 4 2024
Set type: genes associated with a phenotype
Resource: http://www.informatics.jax.org/

Genes (286):
Aak1, Acp2, Adamts4, Adnp2, Agpat4, Ajap1, Akr7a5, Anapc7, Ank, Ankrd11, Apoe, ARF2P, Arhgap17, Arhgap10, Arhgef28, Arl2bp, Atp6v0b, Atp8b1, Aurka, Bach2, Bbs5, Bcl11b, Bglap, Bicral, Bmpr1b,
Bptf, Bscl2, Camsap3, Cbarp, Ccn3, Cd47, Cep19, Cers5, Chd2, CHRFAM7A, Chsy1, Clcnka, Clpp, Cnih2, Cnot4, Cog6, Col12a1, Col2a1, Cpeb4, Cpne7, Crtap, Csf1, Csf1r, Csnk2a2, Ctsk,
Cux1, Cyb561, Cyp17a1, Cyp27b1, CYP2C18, Cyp2u1, Dbx2, Dcn, Dhx40, Dmd, Dmp1, Dnase1l2, Dnmt3a, Dpp8, Duoxa2, Dusp16, Dym, Dynlrb1, Ebf1, Ebf2, Egr2, Eif4g2, Elk4, Elovl5, Emx1,
Errfi1, Esr1, Esrra, Fam20c, Fancl, Fbf1, Fbn2, Fgf20, Fgf23, Fgfr3, Fgl1, Fig4, Fndc3a, Foxk2, Frzb, Fzd9, Gal3st1, Gcgr, Gdf5, Ghrh, Ghrhr, Glg1, Gmds, Gnao1, Golph3,
Grin2d, Grm3, Gspt2, Gulp1, Gzf1, H2bc11, Hbs1l, Hif1an, Hspg2, Htr3b, Hyal4, Id4, Ids, Ier5l, Ikzf5, Il10, Il20ra, Il6st, Inpp5d, Irs1, Itch, Itgb2, Jdp2, Kash5, Kbtbd7,
Kdelr2, Kdg4, Kdm3a, Kiss1r, Kl, Klhl9, Klk14, Krt35, Large1, Lbr, LCE1A, Lepr, Lmna, Lrp5, Lrrc4b, Mamld1, Mapkapk2, Marchf9, Mas1, Mcam, Mep1a, Mgrn1, Minar2, Mmaa, Mmp2,
Mos, Mrm3, Mrps35, Myh1, Myo3b, Mysm1, Nabp2, Nbr1, Ncald, Ndufa10, Nek1, Nhlh2, Nisch, Nmnat1, Nnat, Nog, Myc, Nos2, Npepps, Npr3, Nr2f6, Nrxn1, Odad3, Pals2, Pax1,
Pcolce, Pdxp, Penk, Pepd, Pfkfb3, Pgap4, Phex, Phf20l1, Phospho1, Phrf1, Pias2, Pitpnm3, Pkp4, Plag1, Plppr5, Postn, Pparg, Ppm1a, Ppp1r9b, Ppp2r2a, Prdm14, Prdm5, Prl3d1, Pthlh, Ptp4a1,
Ptp4a2, Ptpn2, Pth, Pyy, Rab24, Rab28, Rab3ip, Rad1, Raver1, Rbpms2, Rela, Rer1, Rnf10, Rsbn1, Runx2, Safb2, Satb1, Satb2, Scaf11, Cd36, Scn3b, Sdsl, Septin5, Sgta, Sh3bp2,
Sik3, Slc12a1, Slc13a4, Slc38a10, Slc38a3, Slc44a1, Slc51b, Slc9d1, Smoc2, Sncb, Snx10, Sox4, Spata22, Spred1, Sqstm1, Sra1, Src, Stag3, Steap2, Stim1, Stk35, Strbp, Sun2, Syn3, Tanc2,
Tent5a, Tex2, Thra, Thrb, Tlk2, Tlr4, Tm4sf4, Tmco6, Tmem132a, Tmem163, Tmem256, Tmem53, Tmem64, Tmod2, Tnfrsf11a, Tnfrsf11b, Tpgs2, Trappc2l, Trip13, Trpv5, Tsks, Tspan13, Ube4a, Ubr7, Uhrf2,
Umod, Usp38, Vdr, Vkorc1l1, Vwce, Wdr45, Wwc2, Xbp1, Xylt1, Zbtb48, Zmpste24
